# GRK6 (G protein-coupled receptor kinase 6)

Organism: Homo sapiens
Source: KEA3, ARCHS4.coexp library
Content: genes co-expressed with the kinase across public RNA-seq samples

Co-expressed genes (300):
SUN2, TCIRG1, INO80E, CARD11, SELPLG, GMIP, CSNK1G2, PIK3CD, MSN, MYO1F, ARPC1B, PARP10, LAPTM5, ARHGAP25, FRAT1, PKN1, ABTB1, EFHD2, SIRPB1, RBM38, ADGRG3, CORO1A, RIPOR2, MKNK2, NFAM1,
STAT5B, NCF1B, ABHD17A, FFAR2, GIMAP1-GIMAP5, FCGR3B, RPS6KA1, ZNF467, FMNL1, CPPED1, LILRB2, PPP6R1, MAP3K11, ZBTB7B, NCF4, CHST15, TMC8, MSRB1, YPEL3, DGKZ, RASSF2, SH3BP1, ARHGEF1, TMEM259, MYO9B,
MOB3A, UBALD2, R3HDM4, NOP53, SECTM1, TGFB1, WIPF1, LILRB3, STK11, PPP1R9B, ARHGEF2, SAP25, NCF2, USF2, ZDHHC18, RHOG, TEPSIN, HK3, GNB2, IL6R, MYO1G, LRP10, RASA3, FUT7, NLRC4,
CSK, CARMIL2, CD7, ATXN7L3, PTAFR, PLEKHO2, PARVG, THEMIS2, STAT6, TYMP, DOCK2, MARK2, UNC93B1, STK40, LILRA6, RXRA, SPI1, SHKBP1, FCN1, TNFRSF1B, UPF1, MAP3K3, LITAF, ZNF865, IMPDH1,
SLC6A6, BTN3A1, HLA-C, HLA-A, ACAP1, ITGB2, LCP2, APOBEC3A, RAB43, ARHGEF18, PLCB2, ARAP1, OAZ1, PADI4, APOBR, GPBAR1, CCND3, MBOAT7, CTSS, PPM1F, FGR, LFNG, XPO6, SLC25A39, TMC6,
OGFR, PXN, NCF1, ISY1-RAB43, PBX2, FGD3, PHOSPHO1, FRAT2, PSD4, PPM1M, SEPTIN9, SASH3, LILRA1, ARHGAP9, C5AR1, SIGLEC5, ELF4, WDTC1, CYTH1, ADAM8, CTDSP1, RARA, DIAPH1, ARHGAP27, NBEAL2,
MMP25, RGS19, ZNF316, WAS, PRKCD, S100A9, FAM53B, INPP5D, TYK2, HLA-E, KLF13, TXNIP, EVI2B, ARHGAP45, AP5B1, ZNF646, ALOX5, VASP, DENND4B, S1PR4, ICAM3, TLR8, GLT1D1, IFITM2, SH3BP5L,
CYBA, RASGRP2, PLBD1, RGS14, PPP1R18, PILRA, PROK2, SIRPB2, MNDA, TRABD, ADGRE3, STXBP2, RASAL3, DEF6, SBNO2, KLF16, VNN2, TAGLN2, TBC1D10C, PBXIP1, RNF166, AKNA, SEMA4D, PSTPIP1, SELL,
FPR1, ADCY7, ATG16L2, ITGAX, CCDC88B, TFEB, SIPA1, RASGRP4, RAB35, CSF3R, NCF1C, LILRA5, HLA-B, APBB1IP, DPEP2, UNC13D, CCDC88C, ATP2A3, CSF2RB, CD37, LCP1, DCAF15, DNM2, CYTH4, TLN1,
EML3, HCLS1, OSCAR, DHX34, FERMT3, CFP, PTK2B, FKBP8, LGALS9, KCNAB2, NADK, P2RY13, GNAI2, ZYX, SH3BP2, GPSM3, IL4R, PACS1, LILRA2, COTL1, PREX1, RAC2, STK10, ANKRD13D, ARRB2,
PITPNM1, SLC12A9, ADGRE5, IL16, DENND3, CORO7, LYN, EHBP1L1, CXCR2, KLF2, GYPC, MXD1, SMAP2, CNN2, LRCH4, FAM157A, SLC45A4, ZAP70, FAM78A, RNF44, DOK3, LIMD2, MLLT6, LSP1, PRKD2,
RASSF5, CXCR1, ABCA7, LRRC25, CEACAM3, HCG27, MCL1, JAML, GRK2, TNFRSF10C, PTPN6, ITGAL, FLOT2, DYSF, SIGLEC14, HCK, FPR2, IL17RA, MED25, RIN3, FBRS, ANXA11, DENND1C, ARHGAP4, ARHGAP30
